# somite 7

Organism: Danio rerio
Source: FishEnrichr library Phenotype GeneRIF Predicted zscore
Set type: genes predicted for the term from their co-expression with genes already linked to it

Genes (99):
- actc2 (actin, alpha, cardiac muscle 2)
- angptl2b (angiopoietin like 2b)
- aqp8a.1 (aquaporin 8a, tandem duplicate 1)
- atp1a2a (ATPase Na+/K+ transporting subunit alpha 2a)
- avpr1aa (arginine vasopressin receptor 1Aa)
- bmp10 (bone morphogenetic protein 10)
- cav1 (caveolin 1)
- cav3 (caveolin 3)
- ccn2a (cellular communication network factor 2a)
- cdh2 (cadherin 2, type 1, N-cadherin (neuronal))
- cdh5 (cadherin 5)
- cdkn1ca (cyclin dependent kinase inhibitor 1Ca)
- chrnd (cholinergic receptor nicotinic delta subunit)
- cmlc1 (cardiac myosin light chain-1)
- col11a2 (collagen, type XI, alpha 2)
- col18a1a (collagen type XVIII alpha 1 chain a)
- col4a6 (collagen, type IV, alpha 6)
- col9a1b (collagen, type IX, alpha 1b)
- dld (deltaD)
- dtnba (dystrobrevin, beta a)
- dusp6 (dual specificity phosphatase 6)
- efnb2b (ephrin B2b)
- egf (epidermal growth factor)
- ehd1b (EH domain containing 1b)
- entpd5a (ectonucleoside triphosphate diphosphohydrolase 5a)
- fgf3 (fibroblast growth factor 3)
- flncb (filamin C, gamma b (actin binding protein 280))
- flt1 (fms related receptor tyrosine kinase 1)
- foxc1a (forkhead box C1a)
- fras1 (Fraser extracellular matrix complex subunit 1)
- frem3 (Fras1 related extracellular matrix 3)
- gata5 (GATA binding protein 5)
- gpib (glucose-6-phosphate isomerase b)
- heg1 (heart development protein with EGF like domains 1)
- hmcn2 (hemicentin 2)
- hoxc9a (homeobox C9a)
- hsp90aa1.1 (heat shock protein 90 alpha family class A member 1, tandem duplicate 1)
- hspb11 (heat shock protein, alpha-crystallin-related, b11)
- hspb7 (heat shock protein family B (small) member 7)
- ihhb (Indian hedgehog signaling molecule b)
- il6st (interleukin 6 cytokine family signal transduce)
- itga5 (integrin subunit alpha 5)
- jam3b (junctional adhesion molecule 3b)
- kank2 (KN motif and ankyrin repeat domains 2)
- kcnh6a (potassium voltage-gated channel subfamily H member 6a)
- kdr (kinase insert domain receptor (a type III receptor tyrosine kinase))
- kdrl (kinase insert domain receptor like)
- lama5 (laminin subunit alpha 5)
- lrrc39 (leucine rich repeat containing 39)
- ltbp3 (latent transforming growth factor beta binding protein 3)
- macf1a (microtubule actin crosslinking factor 1a)
- mcamb (melanoma cell adhesion molecule b)
- mef2ca (myocyte enhancer factor 2ca)
- meis1b (Meis homeobox 1 b)
- meox1 (mesenchyme homeobox 1)
- mespbb (mesoderm posterior bb)
- mgp (matrix Gla protein)
- msgn1 (mesogenin 1)
- msna (moesin a)
- msrb3 (methionine sulfoxide reductase B3)
- mylk3 (myosin light chain kinase 3)
- myo18ab (myosin XVIIIA b)
- myo1cb (myosin Ic, paralog b)
- ngs (notochord granular surface)
- nkx2-5 (NK2 homeobox 5)
- nppa (natriuretic peptide A)
- nppb (natriuretic peptide B)
- plod1a (procollagen-lysine, 2-oxoglutarate 5-dioxygenase 1a)
- popdc2 (popeye domain cAMP effector 2)
- ppp2r3a (protein phosphatase 2, regulatory subunit B'', alpha)
- qkia (QKI, KH domain containing, RNA binding a)
- rapsn (receptor-associated protein of the synapse, 43kD)
- rasl11b (RAS-like, family 11, member B)
- rhoua (ras homolog family member Ua)
- rnf207b (ring finger protein 207b)
- rock2a (rho-associated, coiled-coil containing protein kinase 2a)
- sele (selectin E)
- shhb (sonic hedgehog signaling molecule b)
- smad1 (SMAD family member 1)
- smo (smoothened, frizzled class receptor)
- smyd1b (SET and MYND domain containing 1b)
- sparc (secreted protein, acidic, cysteine-rich (osteonectin))
- stac3 (SH3 and cysteine rich domain 3)
- styxl2 (serine/threonine/tyrosine interacting like 2)
- tbx20 (T-box transcription factor 20)
- tbx5a (T-box transcription factor 5a)
- tbxta (T-box transcription factor Ta)
- tgfb2 (transforming growth factor, beta 2)
- tgfb3 (transforming growth factor, beta 3)
- tie1 (tyrosine kinase with immunoglobulin-like and EGF-like domains 1)
- tmem88a (transmembrane protein 88 a)
- tnnt2a (troponin T type 2a (cardiac))
- tnnt2c (troponin T2c, cardiac)
- trim63a (tripartite motif containing 63a)
- trpv4 (transient receptor potential cation channel, subfamily V, member 4)
- unc45b (unc-45 myosin chaperone B)
- wnt5b (wingless-type MMTV integration site family, member 5b)
- yap1 (Yes1 associated transcriptional regulator)
- zeb1b (zinc finger E-box binding homeobox 1b)
